Organism: Homo sapiens
Source: MSigDB 2026.2.Hs, GO molecular function

Members (6):
- SLC35A3 (solute carrier family 35 member A3)
- SLC35B4 (solute carrier family 35 member B4)
- SLC35D1 (solute carrier family 35 member D1)
- SLC35D2 (solute carrier family 35 member D2)
- SLC35D4 (solute carrier family 35 member D4)
- SLC35G3 (solute carrier family 35 member G3)

Set: GOMF_UDP_N_ACETYLGLUCOSAMINE_TRANSMEMBRANE_TRANSPORTER_ACTIVITY
UDP-N-acetylglucosamine transmembrane transporter activity
Exact source: GO:0005462
